Organism: Homo sapiens
Source: DSigDB
Evidence: text mining of abstracts

Genes named with it (1):
- TUBE1 (tubulin epsilon 1): PMID 20608984, 19125226, 24056987, 20204449, 20204449, 23547264

Compound: BENOMYL
